GO term: specification of anterior mesonephric tubule identity
Species: Macaca mulatta
Database: Gene Ontology annotations
Description: The process in which the tubules of the anterior mesonephros acquire their identity.
Identifier: GO:0072168
Parent terms: is a specification of mesonephric tubule identity; part of anterior mesonephric tubule development
Aspect: biological process
Evidence codes: IEA electronic annotation

Genes annotated directly (1):
- OSR1 (odd-skipped related transcription factor 1): involved in, IEA
